CCDC81 (Homo sapiens): relations recorded in MSigDB transcription factor motif sets

CCDC81 has its expression controlled by FOXO4; MAZ; PAX4.